Relations of Homo sapiens PWARSN in curated interaction databases, through Pathway Commons

PWARSN interacts with RBMX (BioGRID) [PMID 36316968]; VIRMA (BioGRID) [PMID 29507755].